Organism: Mus musculus
Source: Gene Ontology annotations
Aspect: molecular function
Evidence codes: IEA electronic annotation; ISO sequence orthology

Genes annotated directly (1):
- Gltp (glycolipid transfer protein): enables, IEA; ISO

Further genes annotated to more specific terms (5):
Slc38a9, Rilp, Dctn1, Osbpl1a, Rab7

GO term: lipid sensor activity
Binding to and responding, e.g. by conformational change, to changes in the cellular level of a lipid.
Identifier: GO:0106254
Synonyms: lipid sensing activity
Parent terms: is a molecular sensor activity
Child terms with annotated genes: sterol sensor activity (5)
